Transcription factor: ZNF514 (zinc finger protein 514)
Species: Homo sapiens
Database: ChEA3 tissue library, prostate
Content: genes co-expressed with the factor in samples of this tissue

Co-expressed genes (300):
RBM5, CCDC66, RBM6, REV1, AHSA2P, ICA1L, TARBP1, NKTR, PARD3B, RABL2A, ELMOD3, NPHP3, SLC4A5, CCSER1, AKAP19, ANKRD36, CLHC1, ZNF224, ANKRD36B, CPLANE1, ANKAR, ZNF667, PLGLB1, ARHGEF38, MLPH,
TYW5, C3orf62, ZNF333, SH3YL1, ZNF662, HEMK1, SANBR, DNMT3A, OGG1, CFAP44, CARF, L3MBTL1, ZNF506, TTLL3, SPEF2, MBD5, RPL32P3, ZNF493, BAZ2B, GCC2, CXCR6, KHDC4, LRCH3, BCLAF3, ZNF594,
HERC2P9, ZNF660, ZNF814, AC024560.3, ENOSF1, FAM47E, ATAD2B, TBCK, ZNF621, FBXL2, INPP4A, CEP68, ZNF704, NPHP1, SLC25A27, PLA2R1, ANKMY1, CFLAR, RCOR3, ZFP14, KANSL3, GOLGA4, TTC14, SORBS2, RP11-646I6.3,
ZNF117, CD302, TRAPPC12, TTC21A, TVP23A, ARL17B, EIF2AK2, ACVR2B, STON1, TRNT1, ZNF197, CLK1, LONRF2, EFHC1, TRIM52, ZNF141, TAMM41, ZNF233, KIAA0825, TET2, RGPD6, MDM4, ABI2, DIS3L2, INO80D,
CATSPER2, CEP43, TIA1, ZNF619, PLEKHM3, ZNF587, GTF2IRD2, WDR27, HNMT, CARD8, POU5F2, AHI1, RP11-455G16.1, BLTP1, ZNF445, HDAC4, ZNF577, LRP2BP, SHPRH, LTO1, PHYKPL, AC008810.1, AL135745.1, PNISR, CC2D2A,
RP11-124L9.2, THADA, HIBCH, ARID1B, RGPD5, SECISBP2, CCNT2, KIF5C, GPLD1, KLHL6, NAIP, GPR155, ZNF382, ZNF439, HMGB1P41, UTRN, C8orf34, KIR3DX1, CRYBB2P1, NSUN5P1, EFCAB6, GARRE1, STAG3L5P, MITD1, ZNF226,
ZNF83, GK5, SPDYA, RP11-551L14.4, SUMF1, ZNF793, MACROD2, HTR2B, CCDC144BP, PIKFYVE, FAM227A, ECHDC2, PTPN4, ALMS1, RHOQ, TSGA10, DYNC2LI1, NR2C2, GOLGB1, TEX9, NBPF9, CTD-2245F17.3, CCDC125, TCAF2, ATXN1,
ERV3-1, ZNF548, N4BP2L2, CPNE4, TBC1D8, ZNF841, ADH4, ZNF562, POGZ, PSMG4, NEK10, CA5B, PPP5D1P, HOOK3, ZNF440, ABRAXAS1, EP400P1, CLK4, CCR4, CENPC, ANKLE1, DNAJC10, FBXO11, RFTN2, ANKRD44,
ZNF611, GSDMB, AC074141.3, MYO9A, MPDZ, ZNF767P, ZNF292, SOS1, RABGAP1L, ATP8A1, LUC7L, OGT, SPATA17, DRC8, PAPPA, ABCA5, ZNF321P, ZNF891, ALPK1, PLEKHH2, ITK, HYCC2, TVP23C, RP11-274B21.1, CFL1P1,
ZC3H6, RASGEF1B, CACNB4, RP11-188C12.2, SPAG16, CTD-2554C21.2, GABPB2, FAM241A, CLASP2, FARP1, HSPE1P13, FAM117B, C2orf81, CARINH, ZNF44, TSHZ2, VPS13B, RSKR, KALRN, RAPGEF4, ZNF160, ZNF713, KCTD18, SETD2, SLC6A20,
ASPA, DDX60L, UNC80, UBN2, RSPH3, DPY19L2P1, RUFY3, AC079807.3, CSPG4P12, NOTCH2NLA, ZNF875, RALGAPA2, QTMAN, OPHN1, LINC02898, AFF1, ELF2, ZNF234, NIBAN3, WTIP, RABL2B, ABCA6, SMAD2, PFN1P2, ZNF37BP,
ATXN3, FAM221A, SULT1C5P, ARHGAP15, PHC3, ZNF8, SLC60A2, CDKL5, RP11-9J18.1, ZNF587B, FGF13, NPIPB4, ZNF638, WHAMMP2, SPATA31G1, GARNL3, ZNF549, NOPCHAP1, ZBTB20, MX2, SNED1, RNF103, UTY, AC124914.3, CCDC40
